Organism: Homo sapiens
Source: Gene Ontology annotations
Aspect: molecular function
Evidence codes: IDA direct assay

Genes annotated directly (1):
- SIRT1 (sirtuin 1): enables, IDA PMID:20027304

Further genes annotated to more specific terms (3):
- HDAC9
- SIRT6 (sirtuin 6)
- SIRT7 (sirtuin 7)

GO term: histone H3K deacetylase activity
Removal of an acetyl group from a lysine residue in a histone H3.
Identifier: GO:0141050
Parent terms: is a histone deacetylase activity
Child terms with annotated genes: histone H3K14 deacetylase activity, hydrolytic mechanism (1); histone H3K14 deacetylase activity, NAD-dependent (1); histone H3K9 deacetylase activity, hydrolytic mechanism (2); histone H3K9 deacetylase activity, NAD-dependent (2); histone H3K18 deacetylase activity, NAD-dependent (2); histone H3K56 deacetylase activity, NAD-dependent (1)
